Organism: Mus musculus
Source: MSigDB 2026.2.Mm, Mammalian Phenotype Ontology

Members (82):
- Clu (clusterin)
- Cfh (complement component factor h)
- C3 (complement component 3)
- Kirrel1 (kirre like nephrin family adhesion molecule 1)
- Fas (Fas cell surface death receptor)
- Cd209b (CD209b antigen)
- Rhpn1 (rhophilin, Rho GTPase binding protein 1)
- Gprc5a (G protein-coupled receptor, family C, group 5, member A)
- Lep (leptin)
- Pdgfrb (platelet derived growth factor receptor, beta polypeptide)
- Lepr (leptin receptor)
- Hprt1 (hypoxanthine phosphoribosyltransferase 1)
- Esr1 (estrogen receptor 1 (alpha))
- Magi2 (membrane associated guanylate kinase, WW and PDZ domain containing 2)
- Asb4 (ankyrin repeat and SOCS box-containing 4)
- Pkhd1 (polycystic kidney and hepatic disease 1)
- Crim1 (cysteine rich transmembrane BMP regulator 1)
- Ank1 (ankyrin 1, erythroid)
- Myo1e (myosin IE)
- Wipf1 (WAS/WASL interacting protein family, member 1)
- Nphs2 (nephrosis 2, podocin)
- Pik3c2a (phosphatidylinositol-4-phosphate 3-kinase catalytic subunit type 2 alpha)
- Gne (glucosamine (UDP-N-acetyl)-2-epimerase/N-acetylmannosamine kinase)
- Col4a1 (collagen, type IV, alpha 1)
- Col4a3 (collagen, type IV, alpha 3)
- Gadd45a (growth arrest and DNA-damage-inducible 45 alpha)
- Pja2 (praja ring finger ubiquitin ligase 2)
- Lyn (Lyn proto-oncogene, Src family tyrosine kinase)
- Unc93b1 (unc-93 homolog B1, TLR signaling regulator)
- Agt (angiotensinogen)
- Tlr7 (toll-like receptor 7)
- Mir192 (microRNA 192)
- Lcat (lecithin cholesterol acyltransferase)
- Nfe2l2 (nuclear factor, erythroid derived 2, like 2)
- Notch2 (notch 2)
- Cd151 (CD151 antigen)
- Syk (spleen tyrosine kinase)
- Ager (advanced glycosylation end product-specific receptor)
- Vegfa (vascular endothelial growth factor A)
- Tnfrsf13b (tumor necrosis factor receptor superfamily, member 13b)
- B4galt1 (UDP-Gal:betaGlcNAc beta 1,4- galactosyltransferase, polypeptide 1)
- Traf3ip2 (TRAF3 interacting protein 2)
- Smad3 (SMAD family member 3)
- Cfi (complement component factor i)
- Col4a4 (collagen, type IV, alpha 4)
- Pdgfb (platelet derived growth factor subunit B)
- Mta2 (metastasis-associated gene family, member 2)
- Lama5 (laminin, alpha 5)
- Gdnf (glial cell line derived neurotrophic factor)
- Col4a5 (collagen, type IV, alpha 5)
- Clec2h (C-type lectin domain family 2, member h)
- Mark2 (MAP/microtubule affinity regulating kinase 2)
- Cd2ap (CD2-associated protein)
- Bcl2 (B cell leukemia/lymphoma 2)
- Cebpb (CCAAT/enhancer binding protein beta)
- Jak1 (Janus kinase 1)
- Ins2 (insulin II)
- Foxc2 (forkhead box C2)
- Nphs1 (nephrosis 1, nephrin)
- Was (Wiskott-Aldrich syndrome)
- Mpv17 (MpV17 mitochondrial inner membrane protein)
- Fgl2 (fibrinogen-like protein 2)
- Sctr (secretin receptor)
- Wt1 (WT1 transcription factor)
- Myo9a (myosin IXa)
- Bsg (basigin)
- Mafb (MAF bZIP transcription factor B)
- a (nonagouti)
- Dusp22 (dual specificity phosphatase 22)
- Apoe (apolipoprotein E)
- Fras1 (Fraser extracellular matrix complex subunit 1)
- Col18a1 (collagen, type XVIII, alpha 1)
- Ncf2 (neutrophil cytosolic factor 2)
- Rrm2b (ribonucleotide reductase M2 B (TP53 inducible))
- Bcl2l11 (BCL2 like 11)
- Adar (adenosine deaminase, RNA-specific)
- Grk6 (G protein-coupled receptor kinase 6)
- Arhgdia (Rho GDP dissociation inhibitor alpha)
- Itga1 (integrin alpha 1)
- Pkn1 (protein kinase N1)
- Gpr4 (G protein-coupled receptor 4)
- Nos3 (nitric oxide synthase 3, endothelial cell)

Gene list: MP_ABNORMAL_GLOMERULAR_MESANGIUM_MORPHOLOGY
any structural anomaly of the inner layer of the glomerulus within the basement membrane surrounding the glomerular capillaries that contain the intraglomerular mesangial cells
Exact source: MP:0011339
